thrombotic thrombocytopenic purpura
Danio rerio, Alliance of Genome Resources disease annotations

An acquired, congenital, or familial disorder caused by PLATELET AGGREGATION with THROMBOSIS in terminal arterioles and capillaries. Clinical features include THROMBOCYTOPENIA; HEMOLYTIC ANEMIA; AZOTEMIA; FEVER; and thrombotic microangiopathy. The classical form also includes neurological symptoms and end-organ damage, such as RENAL FAILURE.

Identifier: DOID:10772
Synonyms: congenital microangiopathic hemolytic anemia; congenital thrombotic thrombocytopenic purpura; deficiency of Upshaw factor; familial thrombotic microangiopathy; Familial Thrombotic Thrombocytopenia Purpura; Familial Thrombotic Thrombocytopenic Purpura
Parent terms: is a thrombophilia; is a Thrombocytopenic Purpura
Evidence codes: IEA electronic annotation

Associated genes (10):
- mhc2dab (major histocompatibility complex class II DAB gene): implicated via orthology, IEA based on HLA-DQB1 (Hsa)
- mhc2dbb (major histocompatibility complex class II DBB gene): implicated via orthology, IEA based on HLA-DQB1 (Hsa)
- vwf (von Willebrand factor): implicated via orthology, IEA based on VWF (Hsa)
- adamts13 (ADAM metallopeptidase with thrombospondin type 1 motif, 13): implicated via orthology, IEA based on ADAMTS13 (Hsa)
- mhc2d8.45b1 (major histocompatibility complex class II d8.45b1): implicated via orthology, IEA based on HLA-DQB1 (Hsa)
- cd36 (CD36 molecule (CD36 blood group)): marker via orthology, IEA based on CD36 (Hsa)
- proca (protein C (inactivator of coagulation factors Va and VIIIa), a): marker via orthology, IEA based on PROC (Hsa)
- mhc2dgb (major histocompatibility complex class II DGB gene): implicated via orthology, IEA based on HLA-DQB1 (Hsa)
- tfpia (tissue factor pathway inhibitor a): marker via orthology, IEA based on TFPI (Hsa)
- mhc2dcb (major histocompatibility complex class II DCB gene): implicated via orthology, IEA based on HLA-DQB1 (Hsa)
